Gene list: SAT
Species: Homo sapiens
Database: Enrichr library DepMap CRISPR GeneDependency CellLines 2023
Set type: genes whose CRISPR knockout reduces the fitness of a cancer cell line
Resource: https://depmap.org/

Genes (311):
AARS2, ACTR5, AIFM1, AK2, ALG10B, ANKRD49, ARF1, ARF6, ARPC2, ASCC3, ATP5ME, ATP6V0E1, ATXN10, BARD1, BBLN, BCS1L, BET1, BIRC6, BRAT1, BRMS1, BTAF1, C18ORF21, C19orf25, C1QBP, CADM4,
CAND1, CAPRIN1, CASC3, CCNC, CDC42SE1, CDK6, CEP43, CEP44, CEPT1, CHST8, CIT, CKAP2L, CLCC1, CNOT2, COA5, COG4, COQ2, COX11, COX4I1, COX6B1, COX8A, COXFA4, CST6, CTAGE9, CTC1,
CUL2, CWC25, DCAF6, DCTN1, DDN, DDX1, DDX28, DERL2, DHX30, DLD, DMRTB1, DNAJA1, DNAJB12, DNAJB6, DPPA5, DPY30, EARS2, EDC4, EDF1, EFR3A, EGFR, EHMT2, EIF3K, EIF4E2, EIF5AL1,
EIF5B, ENHO, ENO1, ERAL1, ERBB2, ERBB3, ESCO2, EXT1, FAAP100, FADS2, FAF2, FARS2, FASTKD5, GFM1, GJA3, GLRX5, GOLGA6B, GPATCH1, GPI, GSDMA, GSTM3, GTF3C6, H2AC7, HAO2, HAPLN2,
HARS2, HCCS, HECTD1, HEMK2, HOXC4, HSD17B10, HSF1, IDH3A, IER3IP1, IMMT, INHBE, INS, INTS10, INTS15, IRS2, JUNB, KAT2A, KCNJ9, KDM8, KEAP1, KHDC4, KIF22, KLF17, KLF5, KMT2D,
KRAS, KRTAP5-3, LAMTOR4, LARS2, LCE3A, LCMT1, LEMD2, LENG1, LENG8, LIAS, LIN37, LSM14A, LST1, MAPRE1, MARCHF5, MBTD1, MBTPS2, MCMBP, MED10, MED24, MED7, METTL17, MICOS10, MIIP, MIMS1,
MPHOSPH8, MRPL15, MRPL18, MRPL23, MRPL24, MRPL28, MRPL47, MRPL54, MRPL58, MRPL9, MRPS18B, MRPS25, MRPS27, MRPS35, MT1G, MT2A, MTFMT, MYBL2, MYO1H, NACA2, NAF1, NASP, NDUFA2, NDUFA6, NDUFA8,
NDUFAF3, NDUFB11, NDUFB4, NDUFB6, NDUFB8, NDUFC1, NDUFS1, NDUFS2, NDUFV1, NDUFV2, NFKBIE, NFRKB, NFU1, NR2C2AP, NSMCE1, NSMCE2, NUP58, NXT1, OLFML3, OR10A4, ORC3, OST4, PAXIP1, PCM1, PCNT,
PDCD5, PFDN4, PHC1, PIK3CA, PLA2G4F, PNISR, PNKP, POC1A, POLR1G, POLR3D, PPA2, PPP6R3, PRDX1, PRKRIP1, PRORP, PRPF39, PTCD1, PTDSS1, PTP4A1, QRSL1, RAB6A, RANBP1, RARS2, RASGRP2, RBM10,
RBSN, RCC1L, REXO2, RGP1, RHBDF1, RNF168, RPP25L, RPRD1B, RRAGA, RRAGC, RSAD1, RSPH9, SACK1D, SCGB1D1, SDHAF2, SETD2, SETDB1, SHC1, SHLD2, SINHCAF, SLC22A17, SLC25A38, SLC2A1, SLC31A1, SLC33A1,
SLC39A10, SLC4A7, SMARCD1, SNRNP48, SNRPA, SSBP1, STX4, TADA3, TAF13, TAFAZZIN, TBC1D10C, TBL1XR1, TEN1, TEPSIN, THOC6, TIMM17A, TIMM8A, TIPARP, TIPRL, TKT, TLN1, TMEM167A, TMEM230, TMEM242, TNPO1,
TOR2A, TOX4, TP63, TPRKB, TRAF2, TRIT1, TRMT6, TRNAU1AP, TSPYL5, TUBB4B, TUBD1, TUBE1, TUFM, TXNRD1, TYRO3, UBA6, UBE2H, UBIAD1, UCHL5, UFC1, USE1, USP18, UTP14A, VEZT, VPS37C,
VPS45, VPS52, VPS53, WARS2, WDR73, XYLT2, YEATS2, YME1L1, ZFP36L1, ZFX, ZNF236
